Set: PMC5835092 F5
Species: Homo sapiens
Database: Enrichr library PFOCR Pathways 2023
Study: PMC5835092
Set type: genes read from a pathway figure of a published paper
Resource: https://pfocr.wikipathways.org/

Genes (9):
COPS5, JUN, NFKB1, PARP1, SMAD4, SMAD7, STAT3, TP53, TXN
